Disease: developmental and epileptic encephalopathy 13
Species: Mus musculus
Database: Alliance of Genome Resources disease annotations
Description: A developmental and epileptic encephalopathy characterized by onset of intractable seizures in the first year of life with impaired development or developmental regression after seizure onset that has material basis in heterozygous mutation in the SCN8A gene on chromosome 12q13.
Identifier: DOID:0080445
Synonyms: DEE13; early infantile epileptic encephalopathy 13; EIEE13
Parent terms: is a early infantile epileptic encephalopathy; is a autosomal dominant disease; is a developmental and epileptic encephalopathy
Evidence codes: IEA electronic annotation; TAS traceable author statement

Associated genes (1):
- Scn8a (sodium channel, voltage-gated, type VIII, alpha): implicated, TAS (Scn8a<em1Wagj>) PMID:41679675 | implicated via orthology, IEA based on SCN8A (Hsa)
